Organism: Mus musculus
Source: Gene Ontology annotations
Aspect: molecular function
Evidence codes: IBA biological aspect of ancestor; IEA electronic annotation; ISO sequence orthology; ISS sequence or structural similarity

Genes annotated directly (1):
- Pir (pirin): enables, IEA; ISS; IBA; ISO

GO term: quercetin 2,3-dioxygenase activity
Catalysis of the reaction: H+ + O2 + quercetin = 2-(3,4-dihydroxybenzoyloxy)-4,6-dihydroxybenzoate + CO.
Identifier: GO:0008127
Parent terms: is a oxidoreductase activity, acting on single donors with incorporation of molecular oxygen, incorporation of two atoms of oxygen
